Organism: Homo sapiens
Source: Harmonizome dataset HMDB Metabolites of Enzymes
Set type: metabolite
Association: protein-metabolite associations by manual literature curation
Measurement: association by literature curation

Genes (34):
- LPL (lipoprotein lipase)
- LIPE (lipase E, hormone sensitive type)
- MGLL (monoglyceride lipase)
- APOA1 (apolipoprotein A1)
- CEL (carboxyl ester lipase)
- PNPLA4 (patatin like domain 4, phospholipase and triacylglycerol lipase)
- LIPA (lipase A, lysosomal acid type)
- PNLIP (pancreatic lipase)
- LIPC (lipase C, hepatic type)
- APOE (apolipoprotein E)
- PNPLA3 (patatin like domain 3, 1-acylglycerol-3-phosphate O-acyltransferase)
- APOB (apolipoprotein B)
- LIPF (lipase F, gastric type)
- CPT1A (carnitine palmitoyltransferase 1A)
- PNLIPRP2 (pancreatic lipase related protein 2 (gene/pseudogene))
- APOC3 (apolipoprotein C3)
- MTTP (microsomal triglyceride transfer protein)
- CD36 (CD36 molecule (CD36 blood group))
- APOA5 (apolipoprotein A5)
- PNLIPRP1 (pancreatic lipase related protein 1)
- CPT2 (carnitine palmitoyltransferase 2)
- DGAT1 (diacylglycerol O-acyltransferase 1)
- CES1 (carboxylesterase 1)
- LIPG (lipase G, endothelial type)
- MOGAT2 (monoacylglycerol O-acyltransferase 2)
- PLB1 (phospholipase B1)
- MOGAT1 (monoacylglycerol O-acyltransferase 1)
- SLC27A1 (solute carrier family 27 member 1)
- APOA4 (apolipoprotein A4)
- DGAT2 (diacylglycerol O-acyltransferase 2)
- CPT1B (carnitine palmitoyltransferase 1B)
- P4HB (prolyl 4-hydroxylase subunit beta)
- MOGAT3 (monoacylglycerol O-acyltransferase 3)
- CETP (cholesteryl ester transfer protein)

Set: TG(22:4(7Z,10Z,13Z,16Z)/16:0/20:5(5Z,8Z,11Z,14Z,17Z))
Link: http://www.hmdb.ca/metabolites/HMDB54663
